microRNA set: TMUB1
Species: Homo sapiens
Database: miEAA, miRTarBase mature

microRNAs (11):
hsa-miR-1250-5p, hsa-miR-151a-5p, hsa-miR-151b, hsa-miR-1825, hsa-miR-222-3p, hsa-miR-25-3p, hsa-miR-423-5p, hsa-miR-4767, hsa-miR-615-3p, hsa-miR-922, hsa-miR-92a-3p
